# Endometritis

Organism: Homo sapiens
Source: Enrichr library Jensen DISEASES
Set type: genes associated with a disease
Resource: http://diseases.jensenlab.org/

Genes (20):
CXCL8, DAPL1, DSPP, EHD4, HP, HSA-LET-7D-3P, HSA-MIR-526B-3P, IL1B, LY86, MIR1265, MYL7, NUDCD2, OLFML1, OXT, PGF, SDC1, SERPINH1, TEX28, TLR4, TRIM56
